# plasma membrane (GO:0005886) (part 2 of 2)

Organism: Homo sapiens
Source: miEAA, GO Annotations indirect mature

microRNAs, continued:
hsa-miR-4727-3p, hsa-miR-4727-5p, hsa-miR-4728-3p, hsa-miR-4728-5p, hsa-miR-4729, hsa-miR-4730, hsa-miR-4731-3p, hsa-miR-4731-5p, hsa-miR-4732-3p, hsa-miR-4732-5p, hsa-miR-4733-3p, hsa-miR-4733-5p, hsa-miR-4734, hsa-miR-4735-3p, hsa-miR-4735-5p, hsa-miR-4736, hsa-miR-4737, hsa-miR-4738-3p, hsa-miR-4738-5p, hsa-miR-4739, hsa-miR-4740-3p, hsa-miR-4740-5p, hsa-miR-4741, hsa-miR-4742-3p, hsa-miR-4742-5p,
hsa-miR-4743-3p, hsa-miR-4743-5p, hsa-miR-4744, hsa-miR-4745-3p, hsa-miR-4745-5p, hsa-miR-4746-3p, hsa-miR-4746-5p, hsa-miR-4747-3p, hsa-miR-4747-5p, hsa-miR-4748, hsa-miR-4749-3p, hsa-miR-4749-5p, hsa-miR-4750-3p, hsa-miR-4750-5p, hsa-miR-4751, hsa-miR-4752, hsa-miR-4753-3p, hsa-miR-4753-5p, hsa-miR-4754, hsa-miR-4755-3p, hsa-miR-4755-5p, hsa-miR-4756-3p, hsa-miR-4756-5p, hsa-miR-4757-3p, hsa-miR-4757-5p,
hsa-miR-4758-3p, hsa-miR-4758-5p, hsa-miR-4759, hsa-miR-4760-3p, hsa-miR-4760-5p, hsa-miR-4761-3p, hsa-miR-4761-5p, hsa-miR-4762-3p, hsa-miR-4762-5p, hsa-miR-4763-3p, hsa-miR-4763-5p, hsa-miR-4764-3p, hsa-miR-4764-5p, hsa-miR-4765, hsa-miR-4766-3p, hsa-miR-4766-5p, hsa-miR-4767, hsa-miR-4768-3p, hsa-miR-4768-5p, hsa-miR-4769-3p, hsa-miR-4769-5p, hsa-miR-4770, hsa-miR-4771, hsa-miR-4772-3p, hsa-miR-4772-5p,
hsa-miR-4773, hsa-miR-4774-3p, hsa-miR-4774-5p, hsa-miR-4775, hsa-miR-4776-3p, hsa-miR-4776-5p, hsa-miR-4777-3p, hsa-miR-4777-5p, hsa-miR-4778-3p, hsa-miR-4778-5p, hsa-miR-4779, hsa-miR-4780, hsa-miR-4781-3p, hsa-miR-4781-5p, hsa-miR-4782-3p, hsa-miR-4782-5p, hsa-miR-4783-3p, hsa-miR-4783-5p, hsa-miR-4784, hsa-miR-4785, hsa-miR-4786-3p, hsa-miR-4786-5p, hsa-miR-4787-3p, hsa-miR-4787-5p, hsa-miR-4788,
hsa-miR-4789-3p, hsa-miR-4789-5p, hsa-miR-4790-3p, hsa-miR-4790-5p, hsa-miR-4791, hsa-miR-4793-3p, hsa-miR-4793-5p, hsa-miR-4794, hsa-miR-4795-3p, hsa-miR-4795-5p, hsa-miR-4796-3p, hsa-miR-4796-5p, hsa-miR-4797-3p, hsa-miR-4797-5p, hsa-miR-4798-3p, hsa-miR-4798-5p, hsa-miR-4799-3p, hsa-miR-4799-5p, hsa-miR-4800-5p, hsa-miR-4801, hsa-miR-4802-3p, hsa-miR-4802-5p, hsa-miR-4803, hsa-miR-4804-3p, hsa-miR-4804-5p,
hsa-miR-483-3p, hsa-miR-483-5p, hsa-miR-484, hsa-miR-485-3p, hsa-miR-485-5p, hsa-miR-486-3p, hsa-miR-486-5p, hsa-miR-487a-3p, hsa-miR-487a-5p, hsa-miR-487b-3p, hsa-miR-487b-5p, hsa-miR-488-3p, hsa-miR-488-5p, hsa-miR-489-3p, hsa-miR-489-5p, hsa-miR-490-3p, hsa-miR-490-5p, hsa-miR-491-3p, hsa-miR-491-5p, hsa-miR-492, hsa-miR-493-3p, hsa-miR-493-5p, hsa-miR-494-3p, hsa-miR-494-5p, hsa-miR-495-3p,
hsa-miR-495-5p, hsa-miR-496, hsa-miR-497-3p, hsa-miR-497-5p, hsa-miR-498-5p, hsa-miR-4999-3p, hsa-miR-4999-5p, hsa-miR-499a-3p, hsa-miR-499a-5p, hsa-miR-499b-3p, hsa-miR-499b-5p, hsa-miR-5000-3p, hsa-miR-5000-5p, hsa-miR-5001-3p, hsa-miR-5001-5p, hsa-miR-5002-3p, hsa-miR-5002-5p, hsa-miR-5003-3p, hsa-miR-5003-5p, hsa-miR-5004-3p, hsa-miR-5004-5p, hsa-miR-5006-3p, hsa-miR-5006-5p, hsa-miR-5007-3p, hsa-miR-5007-5p,
hsa-miR-5008-3p, hsa-miR-5008-5p, hsa-miR-5009-3p, hsa-miR-5009-5p, hsa-miR-500a-3p, hsa-miR-500a-5p, hsa-miR-500b-3p, hsa-miR-500b-5p, hsa-miR-501-3p, hsa-miR-501-5p, hsa-miR-5010-3p, hsa-miR-5010-5p, hsa-miR-5011-3p, hsa-miR-5011-5p, hsa-miR-502-3p, hsa-miR-502-5p, hsa-miR-503-3p, hsa-miR-503-5p, hsa-miR-504-3p, hsa-miR-504-5p, hsa-miR-5047, hsa-miR-505-3p, hsa-miR-505-5p, hsa-miR-506-3p, hsa-miR-506-5p,
hsa-miR-507, hsa-miR-508-3p, hsa-miR-508-5p, hsa-miR-5087, hsa-miR-5088-3p, hsa-miR-5088-5p, hsa-miR-5089-3p, hsa-miR-5089-5p, hsa-miR-509-3-5p, hsa-miR-509-3p, hsa-miR-509-5p, hsa-miR-5090, hsa-miR-5091, hsa-miR-5092, hsa-miR-5093, hsa-miR-5094, hsa-miR-510-3p, hsa-miR-510-5p, hsa-miR-5100, hsa-miR-511-3p, hsa-miR-511-5p, hsa-miR-512-3p, hsa-miR-512-5p, hsa-miR-513a-3p, hsa-miR-513a-5p,
hsa-miR-513b-3p, hsa-miR-513b-5p, hsa-miR-513c-3p, hsa-miR-513c-5p, hsa-miR-514a-3p, hsa-miR-514a-5p, hsa-miR-514b-3p, hsa-miR-514b-5p, hsa-miR-515-3p, hsa-miR-515-5p, hsa-miR-516a-3p, hsa-miR-516a-5p, hsa-miR-516b-3p, hsa-miR-516b-5p, hsa-miR-517-5p, hsa-miR-5186, hsa-miR-5187-3p, hsa-miR-5187-5p, hsa-miR-5188, hsa-miR-5189-3p, hsa-miR-5189-5p, hsa-miR-518a-3p, hsa-miR-518a-5p, hsa-miR-518b, hsa-miR-518c-3p,
hsa-miR-518c-5p, hsa-miR-518d-3p, hsa-miR-518d-5p, hsa-miR-518e-3p, hsa-miR-518e-5p, hsa-miR-518f-3p, hsa-miR-518f-5p, hsa-miR-5190, hsa-miR-5191, hsa-miR-5192, hsa-miR-5193, hsa-miR-5194, hsa-miR-5195-3p, hsa-miR-5195-5p, hsa-miR-5196-3p, hsa-miR-5196-5p, hsa-miR-5197-3p, hsa-miR-5197-5p, hsa-miR-519a-3p, hsa-miR-519a-5p, hsa-miR-519b-3p, hsa-miR-519b-5p, hsa-miR-519c-3p, hsa-miR-519c-5p, hsa-miR-519d-3p,
hsa-miR-519d-5p, hsa-miR-519e-3p, hsa-miR-519e-5p, hsa-miR-520a-3p, hsa-miR-520a-5p, hsa-miR-520b-3p, hsa-miR-520c-3p, hsa-miR-520c-5p, hsa-miR-520d-3p, hsa-miR-520d-5p, hsa-miR-520e-3p, hsa-miR-520f-3p, hsa-miR-520f-5p, hsa-miR-520g-3p, hsa-miR-520g-5p, hsa-miR-520h, hsa-miR-521, hsa-miR-522-3p, hsa-miR-522-5p, hsa-miR-523-5p, hsa-miR-524-3p, hsa-miR-524-5p, hsa-miR-525-3p, hsa-miR-525-5p, hsa-miR-526a-5p,
hsa-miR-526b-3p, hsa-miR-526b-5p, hsa-miR-527, hsa-miR-532-3p, hsa-miR-532-5p, hsa-miR-539-3p, hsa-miR-539-5p, hsa-miR-541-3p, hsa-miR-541-5p, hsa-miR-542-3p, hsa-miR-542-5p, hsa-miR-543, hsa-miR-544a, hsa-miR-544b, hsa-miR-545-3p, hsa-miR-545-5p, hsa-miR-548a-3p, hsa-miR-548a-5p, hsa-miR-548aa, hsa-miR-548ab, hsa-miR-548ac, hsa-miR-548ad-3p, hsa-miR-548ad-5p, hsa-miR-548ae-3p, hsa-miR-548ae-5p,
hsa-miR-548ag, hsa-miR-548ah-3p, hsa-miR-548ah-5p, hsa-miR-548ai, hsa-miR-548aj-3p, hsa-miR-548aj-5p, hsa-miR-548ak, hsa-miR-548al, hsa-miR-548am-3p, hsa-miR-548am-5p, hsa-miR-548an, hsa-miR-548ao-3p, hsa-miR-548ao-5p, hsa-miR-548ap-3p, hsa-miR-548ap-5p, hsa-miR-548aq-3p, hsa-miR-548aq-5p, hsa-miR-548ar-3p, hsa-miR-548ar-5p, hsa-miR-548as-3p, hsa-miR-548as-5p, hsa-miR-548at-3p, hsa-miR-548at-5p, hsa-miR-548au-3p, hsa-miR-548au-5p,
hsa-miR-548av-3p, hsa-miR-548av-5p, hsa-miR-548aw, hsa-miR-548ax, hsa-miR-548ay-3p, hsa-miR-548ay-5p, hsa-miR-548az-3p, hsa-miR-548az-5p, hsa-miR-548b-3p, hsa-miR-548b-5p, hsa-miR-548ba, hsa-miR-548bb-3p, hsa-miR-548bb-5p, hsa-miR-548c-3p, hsa-miR-548c-5p, hsa-miR-548d-3p, hsa-miR-548d-5p, hsa-miR-548e-3p, hsa-miR-548e-5p, hsa-miR-548f-3p, hsa-miR-548f-5p, hsa-miR-548g-3p, hsa-miR-548g-5p, hsa-miR-548h-3p, hsa-miR-548h-5p,
hsa-miR-548i, hsa-miR-548j-3p, hsa-miR-548j-5p, hsa-miR-548k, hsa-miR-548l, hsa-miR-548m, hsa-miR-548n, hsa-miR-548o-3p, hsa-miR-548o-5p, hsa-miR-548p, hsa-miR-548q, hsa-miR-548s, hsa-miR-548t-3p, hsa-miR-548t-5p, hsa-miR-548u, hsa-miR-548v, hsa-miR-548w, hsa-miR-548x-3p, hsa-miR-548x-5p, hsa-miR-548y, hsa-miR-548z, hsa-miR-549a-3p, hsa-miR-550a-3-5p, hsa-miR-550a-3p, hsa-miR-550a-5p,
hsa-miR-550b-2-5p, hsa-miR-550b-3p, hsa-miR-551a, hsa-miR-551b-3p, hsa-miR-551b-5p, hsa-miR-552-3p, hsa-miR-552-5p, hsa-miR-553, hsa-miR-554, hsa-miR-555, hsa-miR-556-3p, hsa-miR-556-5p, hsa-miR-557, hsa-miR-5571-3p, hsa-miR-5571-5p, hsa-miR-5572, hsa-miR-5579-3p, hsa-miR-5579-5p, hsa-miR-558, hsa-miR-5580-3p, hsa-miR-5580-5p, hsa-miR-5581-3p, hsa-miR-5581-5p, hsa-miR-5582-3p, hsa-miR-5582-5p,
hsa-miR-5583-3p, hsa-miR-5583-5p, hsa-miR-5584-3p, hsa-miR-5584-5p, hsa-miR-5585-3p, hsa-miR-5585-5p, hsa-miR-5586-3p, hsa-miR-5586-5p, hsa-miR-5587-3p, hsa-miR-5587-5p, hsa-miR-5588-3p, hsa-miR-5588-5p, hsa-miR-5589-3p, hsa-miR-5589-5p, hsa-miR-559, hsa-miR-5590-3p, hsa-miR-5590-5p, hsa-miR-5591-3p, hsa-miR-5591-5p, hsa-miR-561-3p, hsa-miR-561-5p, hsa-miR-562, hsa-miR-563, hsa-miR-564, hsa-miR-567,
hsa-miR-568, hsa-miR-5680, hsa-miR-5681a, hsa-miR-5681b, hsa-miR-5682, hsa-miR-5683, hsa-miR-5684, hsa-miR-5685, hsa-miR-5687, hsa-miR-5688, hsa-miR-5689, hsa-miR-569, hsa-miR-5690, hsa-miR-5691, hsa-miR-5692a, hsa-miR-5692b, hsa-miR-5692c, hsa-miR-5693, hsa-miR-5694, hsa-miR-5695, hsa-miR-5696, hsa-miR-5697, hsa-miR-5698, hsa-miR-5699-3p, hsa-miR-5699-5p,
hsa-miR-570-3p, hsa-miR-570-5p, hsa-miR-5700, hsa-miR-5701, hsa-miR-5702, hsa-miR-5703, hsa-miR-5704, hsa-miR-5705, hsa-miR-5706, hsa-miR-5707, hsa-miR-5708, hsa-miR-571, hsa-miR-572, hsa-miR-573, hsa-miR-5739, hsa-miR-574-3p, hsa-miR-574-5p, hsa-miR-575, hsa-miR-576-3p, hsa-miR-576-5p, hsa-miR-577, hsa-miR-578, hsa-miR-5787, hsa-miR-579-3p, hsa-miR-580-3p,
hsa-miR-580-5p, hsa-miR-581, hsa-miR-582-3p, hsa-miR-582-5p, hsa-miR-583, hsa-miR-584-3p, hsa-miR-584-5p, hsa-miR-585-3p, hsa-miR-585-5p, hsa-miR-586, hsa-miR-587, hsa-miR-588, hsa-miR-589-3p, hsa-miR-589-5p, hsa-miR-590-3p, hsa-miR-590-5p, hsa-miR-591, hsa-miR-592, hsa-miR-593-3p, hsa-miR-593-5p, hsa-miR-595, hsa-miR-596, hsa-miR-597-3p, hsa-miR-597-5p, hsa-miR-598-3p,
hsa-miR-598-5p, hsa-miR-599, hsa-miR-600, hsa-miR-601, hsa-miR-602, hsa-miR-603, hsa-miR-604, hsa-miR-605-3p, hsa-miR-605-5p, hsa-miR-606, hsa-miR-6069, hsa-miR-607, hsa-miR-6070, hsa-miR-6071, hsa-miR-6072, hsa-miR-6073, hsa-miR-6074, hsa-miR-6075, hsa-miR-6076, hsa-miR-6077, hsa-miR-6078, hsa-miR-6079, hsa-miR-608, hsa-miR-6080, hsa-miR-6081,
hsa-miR-6082, hsa-miR-6083, hsa-miR-6084, hsa-miR-6085, hsa-miR-6086, hsa-miR-6088, hsa-miR-6089, hsa-miR-609, hsa-miR-6090, hsa-miR-610, hsa-miR-612, hsa-miR-6124, hsa-miR-6125, hsa-miR-6126, hsa-miR-6127, hsa-miR-6128, hsa-miR-6129, hsa-miR-613, hsa-miR-6130, hsa-miR-6131, hsa-miR-6132, hsa-miR-6133, hsa-miR-6134, hsa-miR-614, hsa-miR-615-3p,
hsa-miR-615-5p, hsa-miR-616-3p, hsa-miR-616-5p, hsa-miR-6165, hsa-miR-617, hsa-miR-618, hsa-miR-619-3p, hsa-miR-619-5p, hsa-miR-620, hsa-miR-621, hsa-miR-622, hsa-miR-623, hsa-miR-624-3p, hsa-miR-624-5p, hsa-miR-625-3p, hsa-miR-625-5p, hsa-miR-626, hsa-miR-627-3p, hsa-miR-627-5p, hsa-miR-628-3p, hsa-miR-628-5p, hsa-miR-629-3p, hsa-miR-629-5p, hsa-miR-630, hsa-miR-631,
hsa-miR-632, hsa-miR-633, hsa-miR-634, hsa-miR-635, hsa-miR-636, hsa-miR-637, hsa-miR-638, hsa-miR-639, hsa-miR-640, hsa-miR-641, hsa-miR-642a-3p, hsa-miR-642a-5p, hsa-miR-642b-3p, hsa-miR-642b-5p, hsa-miR-643, hsa-miR-644a, hsa-miR-645, hsa-miR-646, hsa-miR-647, hsa-miR-648, hsa-miR-649, hsa-miR-6499-3p, hsa-miR-6499-5p, hsa-miR-650, hsa-miR-6500-3p,
hsa-miR-6500-5p, hsa-miR-6501-3p, hsa-miR-6501-5p, hsa-miR-6502-3p, hsa-miR-6502-5p, hsa-miR-6503-3p, hsa-miR-6503-5p, hsa-miR-6504-3p, hsa-miR-6504-5p, hsa-miR-6505-3p, hsa-miR-6505-5p, hsa-miR-6506-5p, hsa-miR-6507-3p, hsa-miR-6507-5p, hsa-miR-6508-3p, hsa-miR-6508-5p, hsa-miR-6509-3p, hsa-miR-6509-5p, hsa-miR-651-3p, hsa-miR-651-5p, hsa-miR-6510-3p, hsa-miR-6510-5p, hsa-miR-6511a-3p, hsa-miR-6511a-5p, hsa-miR-6511b-3p,
hsa-miR-6511b-5p, hsa-miR-6512-3p, hsa-miR-6512-5p, hsa-miR-6513-3p, hsa-miR-6513-5p, hsa-miR-6514-3p, hsa-miR-6514-5p, hsa-miR-6515-3p, hsa-miR-6515-5p, hsa-miR-6516-3p, hsa-miR-6516-5p, hsa-miR-652-3p, hsa-miR-652-5p, hsa-miR-653-3p, hsa-miR-653-5p, hsa-miR-654-3p, hsa-miR-654-5p, hsa-miR-655-3p, hsa-miR-655-5p, hsa-miR-656-3p, hsa-miR-656-5p, hsa-miR-657, hsa-miR-658, hsa-miR-659-3p, hsa-miR-659-5p,
hsa-miR-660-3p, hsa-miR-660-5p, hsa-miR-661, hsa-miR-662, hsa-miR-663a, hsa-miR-663b, hsa-miR-664a-3p, hsa-miR-664a-5p, hsa-miR-664b-3p, hsa-miR-664b-5p, hsa-miR-665, hsa-miR-668-3p, hsa-miR-668-5p, hsa-miR-670-3p, hsa-miR-670-5p, hsa-miR-671-3p, hsa-miR-671-5p, hsa-miR-6715a-3p, hsa-miR-6715b-3p, hsa-miR-6715b-5p, hsa-miR-6716-3p, hsa-miR-6716-5p, hsa-miR-6717-5p, hsa-miR-6718-5p, hsa-miR-6719-3p,
hsa-miR-6720-3p, hsa-miR-6720-5p, hsa-miR-6721-5p, hsa-miR-6722-3p, hsa-miR-6722-5p, hsa-miR-6724-5p, hsa-miR-6726-3p, hsa-miR-6726-5p, hsa-miR-6727-3p, hsa-miR-6727-5p, hsa-miR-6728-3p, hsa-miR-6728-5p, hsa-miR-6729-3p, hsa-miR-6729-5p, hsa-miR-6730-3p, hsa-miR-6730-5p, hsa-miR-6731-3p, hsa-miR-6731-5p, hsa-miR-6732-3p, hsa-miR-6732-5p, hsa-miR-6733-3p, hsa-miR-6733-5p, hsa-miR-6734-3p, hsa-miR-6734-5p, hsa-miR-6735-3p,
hsa-miR-6735-5p, hsa-miR-6736-3p, hsa-miR-6736-5p, hsa-miR-6737-3p, hsa-miR-6737-5p, hsa-miR-6738-3p, hsa-miR-6738-5p, hsa-miR-6739-3p, hsa-miR-6739-5p, hsa-miR-6740-3p, hsa-miR-6740-5p, hsa-miR-6741-3p, hsa-miR-6741-5p, hsa-miR-6742-3p, hsa-miR-6742-5p, hsa-miR-6743-3p, hsa-miR-6743-5p, hsa-miR-6744-3p, hsa-miR-6744-5p, hsa-miR-6745, hsa-miR-6746-3p, hsa-miR-6746-5p, hsa-miR-6747-3p, hsa-miR-6747-5p, hsa-miR-6748-3p,
hsa-miR-6748-5p, hsa-miR-6749-3p, hsa-miR-6749-5p, hsa-miR-675-3p, hsa-miR-675-5p, hsa-miR-6750-3p, hsa-miR-6750-5p, hsa-miR-6751-3p, hsa-miR-6751-5p, hsa-miR-6752-3p, hsa-miR-6752-5p, hsa-miR-6753-3p, hsa-miR-6753-5p, hsa-miR-6754-3p, hsa-miR-6754-5p, hsa-miR-6755-3p, hsa-miR-6755-5p, hsa-miR-6756-3p, hsa-miR-6756-5p, hsa-miR-6757-3p, hsa-miR-6757-5p, hsa-miR-6758-3p, hsa-miR-6758-5p, hsa-miR-6759-3p, hsa-miR-6759-5p,
hsa-miR-676-3p, hsa-miR-676-5p, hsa-miR-6760-3p, hsa-miR-6760-5p, hsa-miR-6761-3p, hsa-miR-6761-5p, hsa-miR-6762-3p, hsa-miR-6762-5p, hsa-miR-6763-3p, hsa-miR-6763-5p, hsa-miR-6764-3p, hsa-miR-6764-5p, hsa-miR-6765-3p, hsa-miR-6765-5p, hsa-miR-6766-3p, hsa-miR-6766-5p, hsa-miR-6767-3p, hsa-miR-6768-3p, hsa-miR-6768-5p, hsa-miR-6769a-3p, hsa-miR-6769a-5p, hsa-miR-6769b-3p, hsa-miR-6769b-5p, hsa-miR-6770-3p, hsa-miR-6770-5p,
hsa-miR-6771-3p, hsa-miR-6771-5p, hsa-miR-6772-3p, hsa-miR-6772-5p, hsa-miR-6773-3p, hsa-miR-6773-5p, hsa-miR-6774-5p, hsa-miR-6775-3p, hsa-miR-6775-5p, hsa-miR-6776-3p, hsa-miR-6776-5p, hsa-miR-6777-3p, hsa-miR-6777-5p, hsa-miR-6778-3p, hsa-miR-6778-5p, hsa-miR-6779-3p, hsa-miR-6779-5p, hsa-miR-6780a-3p, hsa-miR-6780a-5p, hsa-miR-6780b-3p, hsa-miR-6780b-5p, hsa-miR-6781-3p, hsa-miR-6781-5p, hsa-miR-6782-3p, hsa-miR-6782-5p,
hsa-miR-6783-3p, hsa-miR-6783-5p, hsa-miR-6784-3p, hsa-miR-6784-5p, hsa-miR-6785-3p, hsa-miR-6785-5p, hsa-miR-6786-3p, hsa-miR-6786-5p, hsa-miR-6787-3p, hsa-miR-6787-5p, hsa-miR-6788-3p, hsa-miR-6788-5p, hsa-miR-6789-3p, hsa-miR-6789-5p, hsa-miR-6790-3p, hsa-miR-6790-5p, hsa-miR-6791-3p, hsa-miR-6791-5p, hsa-miR-6792-3p, hsa-miR-6792-5p, hsa-miR-6793-3p, hsa-miR-6793-5p, hsa-miR-6794-3p, hsa-miR-6794-5p, hsa-miR-6795-3p,
hsa-miR-6795-5p, hsa-miR-6796-3p, hsa-miR-6796-5p, hsa-miR-6797-3p, hsa-miR-6797-5p, hsa-miR-6798-3p, hsa-miR-6798-5p, hsa-miR-6799-3p, hsa-miR-6799-5p, hsa-miR-6800-3p, hsa-miR-6800-5p, hsa-miR-6801-3p, hsa-miR-6801-5p, hsa-miR-6802-3p, hsa-miR-6802-5p, hsa-miR-6803-3p, hsa-miR-6803-5p, hsa-miR-6804-3p, hsa-miR-6804-5p, hsa-miR-6805-3p, hsa-miR-6805-5p, hsa-miR-6806-3p, hsa-miR-6806-5p, hsa-miR-6807-3p, hsa-miR-6807-5p,
hsa-miR-6808-3p, hsa-miR-6808-5p, hsa-miR-6809-3p, hsa-miR-6809-5p, hsa-miR-6810-3p, hsa-miR-6810-5p, hsa-miR-6811-3p, hsa-miR-6811-5p, hsa-miR-6812-3p, hsa-miR-6812-5p, hsa-miR-6813-3p, hsa-miR-6813-5p, hsa-miR-6814-3p, hsa-miR-6814-5p, hsa-miR-6815-3p, hsa-miR-6815-5p, hsa-miR-6816-3p, hsa-miR-6816-5p, hsa-miR-6817-3p, hsa-miR-6817-5p, hsa-miR-6818-3p, hsa-miR-6818-5p, hsa-miR-6819-3p, hsa-miR-6819-5p, hsa-miR-6820-3p,
hsa-miR-6820-5p, hsa-miR-6821-3p, hsa-miR-6821-5p, hsa-miR-6822-3p, hsa-miR-6822-5p, hsa-miR-6823-3p, hsa-miR-6823-5p, hsa-miR-6824-3p, hsa-miR-6824-5p, hsa-miR-6825-5p, hsa-miR-6826-3p, hsa-miR-6826-5p, hsa-miR-6827-3p, hsa-miR-6827-5p, hsa-miR-6828-3p, hsa-miR-6828-5p, hsa-miR-6829-3p, hsa-miR-6829-5p, hsa-miR-6830-3p, hsa-miR-6830-5p, hsa-miR-6831-3p, hsa-miR-6831-5p, hsa-miR-6832-3p, hsa-miR-6832-5p, hsa-miR-6833-3p,
hsa-miR-6833-5p, hsa-miR-6834-3p, hsa-miR-6834-5p, hsa-miR-6835-3p, hsa-miR-6835-5p, hsa-miR-6836-3p, hsa-miR-6836-5p, hsa-miR-6837-3p, hsa-miR-6837-5p, hsa-miR-6838-3p, hsa-miR-6838-5p, hsa-miR-6839-3p, hsa-miR-6839-5p, hsa-miR-6840-3p, hsa-miR-6840-5p, hsa-miR-6841-3p, hsa-miR-6841-5p, hsa-miR-6842-3p, hsa-miR-6842-5p, hsa-miR-6843-3p, hsa-miR-6844, hsa-miR-6845-3p, hsa-miR-6845-5p, hsa-miR-6846-3p, hsa-miR-6846-5p,
hsa-miR-6847-3p, hsa-miR-6847-5p, hsa-miR-6848-3p, hsa-miR-6848-5p, hsa-miR-6849-3p, hsa-miR-6849-5p, hsa-miR-6850-3p, hsa-miR-6851-3p, hsa-miR-6851-5p, hsa-miR-6852-3p, hsa-miR-6852-5p, hsa-miR-6853-3p, hsa-miR-6853-5p, hsa-miR-6854-3p, hsa-miR-6854-5p, hsa-miR-6855-3p, hsa-miR-6855-5p, hsa-miR-6856-3p, hsa-miR-6856-5p, hsa-miR-6857-3p, hsa-miR-6857-5p, hsa-miR-6858-3p, hsa-miR-6858-5p, hsa-miR-6859-3p, hsa-miR-6859-5p,
hsa-miR-6860, hsa-miR-6861-3p, hsa-miR-6861-5p, hsa-miR-6862-3p, hsa-miR-6862-5p, hsa-miR-6863, hsa-miR-6864-3p, hsa-miR-6864-5p, hsa-miR-6865-3p, hsa-miR-6865-5p, hsa-miR-6866-3p, hsa-miR-6866-5p, hsa-miR-6867-3p, hsa-miR-6867-5p, hsa-miR-6868-3p, hsa-miR-6868-5p, hsa-miR-6869-5p, hsa-miR-6870-3p, hsa-miR-6870-5p, hsa-miR-6871-3p, hsa-miR-6871-5p, hsa-miR-6872-3p, hsa-miR-6872-5p, hsa-miR-6873-3p, hsa-miR-6873-5p,
hsa-miR-6874-3p, hsa-miR-6874-5p, hsa-miR-6875-3p, hsa-miR-6875-5p, hsa-miR-6876-3p, hsa-miR-6876-5p, hsa-miR-6877-3p, hsa-miR-6877-5p, hsa-miR-6878-3p, hsa-miR-6878-5p, hsa-miR-6879-3p, hsa-miR-6879-5p, hsa-miR-6880-3p, hsa-miR-6880-5p, hsa-miR-6881-3p, hsa-miR-6881-5p, hsa-miR-6882-3p, hsa-miR-6882-5p, hsa-miR-6883-3p, hsa-miR-6883-5p, hsa-miR-6884-3p, hsa-miR-6884-5p, hsa-miR-6885-3p, hsa-miR-6885-5p, hsa-miR-6886-3p,
hsa-miR-6886-5p, hsa-miR-6887-3p, hsa-miR-6887-5p, hsa-miR-6888-3p, hsa-miR-6888-5p, hsa-miR-6889-3p, hsa-miR-6889-5p, hsa-miR-6890-3p, hsa-miR-6890-5p, hsa-miR-6891-3p, hsa-miR-6891-5p, hsa-miR-6892-3p, hsa-miR-6892-5p, hsa-miR-6893-3p, hsa-miR-6893-5p, hsa-miR-6894-3p, hsa-miR-6894-5p, hsa-miR-6895-3p, hsa-miR-6895-5p, hsa-miR-7-1-3p, hsa-miR-7-2-3p, hsa-miR-7-5p, hsa-miR-708-3p, hsa-miR-708-5p, hsa-miR-7106-3p,
hsa-miR-7106-5p, hsa-miR-7107-3p, hsa-miR-7107-5p, hsa-miR-7108-3p, hsa-miR-7108-5p, hsa-miR-7109-3p, hsa-miR-7109-5p, hsa-miR-711, hsa-miR-7110-3p, hsa-miR-7110-5p, hsa-miR-7111-3p, hsa-miR-7111-5p, hsa-miR-7112-3p, hsa-miR-7112-5p, hsa-miR-7113-3p, hsa-miR-7113-5p, hsa-miR-7114-3p, hsa-miR-7114-5p, hsa-miR-7150, hsa-miR-7151-3p, hsa-miR-7151-5p, hsa-miR-7152-3p, hsa-miR-7152-5p, hsa-miR-7153-3p, hsa-miR-7153-5p,
hsa-miR-7154-3p, hsa-miR-7154-5p, hsa-miR-7155-3p, hsa-miR-7155-5p, hsa-miR-7156-3p, hsa-miR-7156-5p, hsa-miR-7157-3p, hsa-miR-7157-5p, hsa-miR-7158-3p, hsa-miR-7158-5p, hsa-miR-7159-3p, hsa-miR-7159-5p, hsa-miR-7160-3p, hsa-miR-7160-5p, hsa-miR-7161-3p, hsa-miR-7161-5p, hsa-miR-7162-3p, hsa-miR-7162-5p, hsa-miR-718, hsa-miR-744-3p, hsa-miR-744-5p, hsa-miR-7515, hsa-miR-758-3p, hsa-miR-758-5p, hsa-miR-759,
hsa-miR-760, hsa-miR-761, hsa-miR-762, hsa-miR-764, hsa-miR-765, hsa-miR-766-3p, hsa-miR-766-5p, hsa-miR-767-3p, hsa-miR-767-5p, hsa-miR-769-3p, hsa-miR-769-5p, hsa-miR-770-5p, hsa-miR-7702, hsa-miR-7703, hsa-miR-7704, hsa-miR-7705, hsa-miR-7706, hsa-miR-7843-3p, hsa-miR-7843-5p, hsa-miR-7844-5p, hsa-miR-7845-5p, hsa-miR-7846-3p, hsa-miR-7847-3p, hsa-miR-7848-3p, hsa-miR-7849-3p,
hsa-miR-7850-5p, hsa-miR-7851-3p, hsa-miR-7852-3p, hsa-miR-7853-5p, hsa-miR-7854-3p, hsa-miR-7855-5p, hsa-miR-7856-5p, hsa-miR-7973, hsa-miR-7974, hsa-miR-7975, hsa-miR-7976, hsa-miR-7977, hsa-miR-7978, hsa-miR-802, hsa-miR-8052, hsa-miR-8053, hsa-miR-8054, hsa-miR-8055, hsa-miR-8056, hsa-miR-8057, hsa-miR-8058, hsa-miR-8059, hsa-miR-8060, hsa-miR-8061, hsa-miR-8062,
hsa-miR-8063, hsa-miR-8064, hsa-miR-8065, hsa-miR-8066, hsa-miR-8067, hsa-miR-8068, hsa-miR-8069, hsa-miR-8070, hsa-miR-8071, hsa-miR-8072, hsa-miR-8073, hsa-miR-8074, hsa-miR-8075, hsa-miR-8076, hsa-miR-8077, hsa-miR-8078, hsa-miR-8079, hsa-miR-8080, hsa-miR-8081, hsa-miR-8082, hsa-miR-8083, hsa-miR-8084, hsa-miR-8085, hsa-miR-8086, hsa-miR-8087,
hsa-miR-8088, hsa-miR-8089, hsa-miR-8485, hsa-miR-873-3p, hsa-miR-873-5p, hsa-miR-874-3p, hsa-miR-874-5p, hsa-miR-875-3p, hsa-miR-875-5p, hsa-miR-876-3p, hsa-miR-876-5p, hsa-miR-877-3p, hsa-miR-877-5p, hsa-miR-885-3p, hsa-miR-885-5p, hsa-miR-887-3p, hsa-miR-887-5p, hsa-miR-888-3p, hsa-miR-888-5p, hsa-miR-889-3p, hsa-miR-889-5p, hsa-miR-890, hsa-miR-891a-3p, hsa-miR-891a-5p, hsa-miR-891b,
hsa-miR-892a, hsa-miR-892b, hsa-miR-892c-3p, hsa-miR-892c-5p, hsa-miR-9-3p, hsa-miR-9-5p, hsa-miR-920, hsa-miR-921, hsa-miR-922, hsa-miR-924, hsa-miR-92a-1-5p, hsa-miR-92a-2-5p, hsa-miR-92a-3p, hsa-miR-92b-3p, hsa-miR-92b-5p, hsa-miR-93-3p, hsa-miR-93-5p, hsa-miR-933, hsa-miR-934, hsa-miR-935, hsa-miR-936, hsa-miR-937-3p, hsa-miR-937-5p, hsa-miR-938, hsa-miR-939-3p,
hsa-miR-939-5p, hsa-miR-940, hsa-miR-941, hsa-miR-942-3p, hsa-miR-942-5p, hsa-miR-943, hsa-miR-944, hsa-miR-95-5p, hsa-miR-9500, hsa-miR-96-3p, hsa-miR-96-5p, hsa-miR-98-3p, hsa-miR-98-5p, hsa-miR-99a-3p, hsa-miR-99a-5p, hsa-miR-99b-3p, hsa-miR-99b-5p
